Transcription factor: Zfp712 (zinc finger protein 712)
Species: Mus musculus
Database: DoRothEA, low-confidence levels D and E
Confidence scale: A (highest, curated) to E (lowest, predicted from motifs or co-expression)

Confidence E, positive mode of regulation (210):
Tigd2, Sprtn, Txndc9, Kdm5a, Dbt, Mterf1a, Utp25, Ints10, Txnl4b, Pggt1b, Rfwd3, Dnajb14, Crnkl1, Ppp4r3b, Zfp518b, Smc3, Psmd5, Vcpip1, Gmeb1, Pdik1l, Usp1, Cstf1, Klhl28, Gtpbp10, Dlat,
Zfp661, Airim, Lrif1, Virma, Senp1, Zkscan3, Zfp830, Ap3m1, Psen1, Cul2, Scyl3, Commd8, Usp8, Asxl2, Mtdh, Zscan29, Tmem209, Nfxl1, Spast, Tmx1, Cdc40, Snx2, Cdkn2aip, Wdcp, Appl1,
Rnf6, Nol11, Ppm1d, Zfp317, Ddx20, Msl2, Gtf3c4, Mcmbp, Fastkd3, Zfy2, Akap10, Mfap3, Mtf1, Dbr1, Larp7, Tdp2, Homez, Spty2d1, Zkscan4, Bbs10, Zfp790, D16Ertd472e, Trappc8, Snx6, Ppp1r3d,
Mkks, Cyb5r4, AI597479, Helq, Palb2, Abraxas2, Slc30a6, Tasor, Eif5, Mob1a, Cnot7, Trmt5, Mrfap1, Mtif2, Klhl9, Irak4, Zfp646, Etaa1, Zscan12, Rbbp5, Card6, Ifnar1, Cdk19, Rest, Ncbp2,
6030458C11Rik, Tmem184c, Utp23, Tfb2m, Vta1, Bbs12, Upf2, 1600012H06Rik, Zfp780b, Resf1, Exoc8, Phax, Nkapd1, Ttf1, Mat2b, Coil, Klhl20, Zc3h13, Zbtb6, Nol8, Cdc23, Topors, Prdm4, Ctr9, Zfp65,
Kctd18, Zfp39, Fbxo28, Socs6, Dclre1c, Mphosph10, Sike1, 4930453N24Rik, Cpsf3, AW549877, Zfp180, Dnajc14, Txndc12, Zfp322a, Gcc1, Gatc, Parp4, Zfp277, Slc30a5, Fbxo45, Mettl18, Btf3l4, Brox, Tfam, Rp2,
Aste1, Llph, Apc, Manea, Cbll1, Obi1, Dis3, Klhl8, Adnp, Dcph1, Zfp654, Nemf, Aggf1, Api5, Smcr8, Esco1, Asnsd1, Gtf3c3, Rpl7l1, Ccdc43, Tfip11, Zfy1, Tgfbr2, Golga5, Taf5,
Usf3, Yipf5, Fbxl3, Zfp398, Pdcl, Kansl2, Ankrd49, Gpatch11, Zfp260, Smarcad1, Slu7, Gtf2h1, Wdr53, Tgs1, Zfp623, Elf1, Zbtb24, Ranbp6, Cnot8, Topbp1, Mterf1b, Brap, Champ1, Lratd2, Cep76,
Zfp112, Zfp78, Noa1, BC005537, Trpm7, Trip11, Asb7, Gtf2e1, Pank2, Jrkl
